Organism: Homo sapiens
Source: miEAA, NPInter mature

microRNAs (19):
hsa-miR-6835-3p, hsa-miR-6884-5p, hsa-miR-877-3p, hsa-miR-485-3p, hsa-miR-423-5p, hsa-miR-1224-3p, hsa-miR-146a-3p, hsa-miR-330-3p, hsa-miR-154-3p, hsa-miR-409-5p, hsa-miR-208b-3p, hsa-miR-495-3p, hsa-miR-7153-5p, hsa-miR-5688, hsa-miR-208a-3p, hsa-miR-151a-3p, hsa-miR-31-5p, hsa-miR-151b, hsa-miR-146b-5p

microRNA set: AC098826.5
